Organism: Homo sapiens
Source: ChEA3 tissue library, lymphatic
Content: genes co-expressed with the factor in samples of this tissue

Co-expressed genes (300):
ZNF879, TBK1, TRAPPC11, ZFP28, SPIN3, SEC22A, ZFP3, ZNF582, ZKSCAN5, ECD, MCTS2, MTND4P14, RP11-411B6.6, RP11-360D2.2, RP3-340B19.2, ZNF180, ZNF33B, AUNIP, RMND1, CCDC160, ZNF30, TRIM34, ZNF443, TOB2P1, TADA1,
THAP12P9, AL513412.1, TDRKH, RP4-728D4.3, UEVLD, RGR, MAPRE1, TGDS, BBS12, KCNIP4, CTD-3138B18.4, LLFOS-48D6.2, BIN2P1, IFT88, AC096949.1, AC067945.3, MTBP, CTD-2522E6.4, GUF1, PMS2P5, AC013264.1, URGCP-MRPS24, PSEN1, C10orf88, ACTR8,
CICP18, SDAD1, RP11-572M11.2, ZUP1, FTLP5, MTMR8, MSANTD4, ZNF227, ZC2HC1C, RP11-274E7.2, POLR3C, CLP1, RPS3AP46, R3HDM2P2, SPRTN, ZNF654, DYNC1LI1, ZNF221, PIGU, SUMO1P3, CENPL, RP11-277I20.3, RP11-674I16.1, RP11-3K24.3, RP11-476C8.2,
RPL5P14, RP3-468K18.6, TMPPE, EEF1E1, AC107982.4, ZNF132, ZNF92, AC013474.4, MTND1P32, ZNF890P, FAM120B, RP11-271K11.5, ZNF578, EEF1A1P10, PLEKHN1, TCEANC, KAT7, EIF5A2, RP11-526D8.11, YBX1P4, NTAN1P2, RPL4P6, WDR53, BNIP2, DCDC2B,
UPRT, TPM3, LDAH, PARP4P2, ZKSCAN4, TMEM218, RP11-220I1.4, PPIAP13, EEF1A1P32, RP11-109L13.1, FAM50B, AP2B1, AC055733.1, CTD-2561J22.2, SNX19P2, ACTBP1, NDRG3, CNOT8, DNAJC16, SMARCAL1, DAOA, RP11-295B17.6, CMTR2, RP1-37M3.8, FRG1FP,
ZNF484, RNF121, GAPDHP31, RP11-674I16.2, RP11-108O10.8, RP3-522J7.5, CICP19, AC013470.8, NAP1L4P1, RP11-638I2.10, CCT4P2, MIP, ABITRAM, PMS2P4, PCDHA5, RP2, ZNF606, VPS41, TSNAX, METTL14, DNAJC28, RP11-336N8.3, RP5-1009N12.1, ZW10, PRKAR1A,
OVOL3, ZNF613, EEF1A1P14, POLH, CFL1P4, RP11-90H3.1, ZNF85, ARL14EP, CNN2P4, RP11-64K7.1, CCDC97, RAMACL, ACTG1P15, TAMM41, ZNF543, ATP5MGL, PSMC1P12, AP000866.1, TM4SF20, WASH4P, AC078899.3, CH507-236L23.2, CH507-338C24.2, RHOXF2B, RP11-504P24.5,
WFDC11, ACTG1P16, RP11-259P6.3, RP11-687F6.4, BRCC3, ZNF880, AK3P5, NUTM2G, BLZF1, TTC17, RP11-313M3.1, ZCCHC4, CENPQ, CMTM1, NEMF, RP11-293I14.2, AC104978.1, RP5-988G15.1, FSD1L, ZC3H11B, RAB11FIP1, ZNF209P, RP11-613C6.4, RP5-867C24.1, DNAJA1P3,
USP47, SDAD1P1, EXOC8, ZNF16, TMEM14DP, HAUS6P1, NDUFAF4P4, RP11-159H3.1, TSEN15P2, ZNF962P, ZNF573, RPS15AP6, ARSK, RP11-195F19.29, PGBD1, ZNF691, ZNF304, ADAM1B, AL022067.1, ZSWIM3, PPIAL4A, TRIM32, ZSCAN16, RPL21P71, RP11-305M3.2,
AC005336.5, ESYT1, ITFG2, RAB2B, VMA21, SF3A3P2, SLC3A1, PARP11, C3orf49, RPL7P16, DCLRE1C, GGT3P, RPL12P44, SRBD1, AL358852.1, ZNF285, IFNL1, RP11-720N19.1, RP11-640B6.1, ETF1P1, MTHFD1P1, RP11-290L7.5, RP11-569G9.7, GNGT1, UTP25,
XXYAC-YM21GA2.1, RP11-603K19.1, RP11-718M20.5, MTMR2, RP11-277I20.2, AC013262.1, FRG1DP, RP4-612C19.1, PATE2, RPL7L1P10, AE000658.25, GNPDA2, HCFC2, ZNF432, CTD-2275D10.2, NRBF2P3, KRT18P59, VEZF1, DDX60, AC022153.1, TDRD12, HIF1AN, MARCKSL1P2, RP11-196I18.3, NME6,
RPL7P51, ASB8, ANO7, LEKR1, RP11-262M14.2, EEF1B2P5, CKLF-CMTM1, RPS27P14, INTS4, PARS2, C1GALT1, DCAF13, SS18, ZNF790, EDDM3CP, RIOX2, GAPDHP64, KAT14, SEC14L3, UBE2V2P3, DNAI7, TBCK, CTR9, ZNF502, RP11-500M8.7

Transcription factor: ZNF501 (zinc finger protein 501)
